Organism: Homo sapiens
Source: Human Phenotype Ontology gene annotations

Genes with this phenotype in their diseases (8):
- COX7B (cytochrome c oxidase subunit 7B): linear skin defects with multiple congenital anomalies 1 (OMIM:309801)
- WNT4 (Wnt family member 4): SERKAL syndrome (OMIM:611812, 1/2)
- HCCS (holocytochrome c synthase): linear skin defects with multiple congenital anomalies 1 (OMIM:309801)
- RSPO1 (R-spondin 1): palmoplantar keratoderma-XX sex reversal-predisposition to squamous cell carcinoma syndrome (OMIM:610644)
- SRY (sex determining region Y): 45,X/46,XY mixed gonadal dysgenesis (ORPHA:1772, occasional); 46,XX sex reversal 1 (OMIM:400045)
- NR5A1 (nuclear receptor subfamily 5 group A member 1): 46,XX sex reversal 4 (OMIM:617480, 2/4)
- SOX9 (SRY-box transcription factor 9): 46,XY sex reversal 10 (OMIM:616425, 4/5); 46,XX sex reversal 2 (OMIM:278850, occasional)
- NDUFB11 (NADH:ubiquinone oxidoreductase subunit B11): linear skin defects with multiple congenital anomalies 1 (OMIM:309801)

Phenotype: Ovotestis
A gonad that contains both ovarian follicles and testicular tubular elements.
Identifier: HP:0012861
Parent terms: is a Ambiguous genitalia
